# HNF4 direct repeat 1

Organism: Homo sapiens
Source: Harmonizome dataset MotifMap Predicted Transcription Factor Targets
Set type: transcription factor
Association: target gene-transcription factor associations predicted using known transcription factor binding site motifs
Measurement: association by computational motif search

Genes (116):
- ACACB (acetyl-CoA carboxylase beta)
- ADAMTS19 (ADAM metallopeptidase with thrombospondin type 1 motif 19)
- ADIPOQ (adiponectin, C1Q and collagen domain containing)
- AKAP4 (A-kinase anchoring protein 4)
- ANKS4B (ankyrin repeat and sterile alpha motif domain containing 4B)
- APOC3 (apolipoprotein C3)
- ARHGAP45 (Rho GTPase activating protein 45)
- ASPA (aspartoacylase)
- ASTE1 (asteroid structure-specific endonuclease 1)
- ATOSB (atos homolog B)
- ATXN2L (ataxin 2 like)
- ATXN7 (ataxin 7)
- BANF2 (BANF family member 2)
- BICDL1 (BICD family like cargo adaptor 1)
- BMP8A (bone morphogenetic protein 8a)
- BRPF3 (bromodomain and PHD finger containing 3)
- C19orf73 (chromosome 19 open reading frame 73)
- CALHM2 (calcium homeostasis modulator family member 2)
- CALM3 (calmodulin 3)
- CCDC88B (coiled-coil and HOOK domain protein 88B)
- CDH11 (cadherin 11)
- CDK18 (cyclin dependent kinase 18)
- CFB (complement factor B)
- CORO1A (coronin 1A)
- CSF1R (colony stimulating factor 1 receptor)
- DCAF5 (DDB1 and CUL4 associated factor 5)
- DDX41 (DEAD-box helicase 41)
- EEF1AKMT3 (EEF1A lysine methyltransferase 3)
- EHF (ETS homologous factor)
- EML2 (EMAP like 2)
- EPHB6 (EPH receptor B6)
- ESRRA (estrogen related receptor alpha)
- ETFDH (electron transfer flavoprotein dehydrogenase)
- FCN3 (ficolin 3)
- FDX2 (ferredoxin 2)
- FGF14-AS2 (FGF14 antisense RNA 2)
- FHDC1 (FH2 domain containing 1)
- FOXS1 (forkhead box S1)
- GBF1 (golgi brefeldin A resistant guanine nucleotide exchange factor 1)
- GOLGA4 (golgin A4)
- GPRC5C (G protein-coupled receptor class C group 5 member C)
- HMX3 (H6 family homeobox 3)
- HOXD3 (homeobox D3)
- IL17RB (interleukin 17 receptor B)
- INPP5K (inositol polyphosphate-5-phosphatase K)
- L1CAM (L1 cell adhesion molecule)
- LASP1 (LIM and SH3 protein 1)
- LAT (linker for activation of T cells)
- LGALS2 (galectin 2)
- LRP1 (LDL receptor related protein 1)
- LTBR (lymphotoxin beta receptor)
- MAN2A2 (mannosidase alpha class 2A member 2)
- MDK (midkine)
- MRPL4 (mitochondrial ribosomal protein L4)
- MT-TA (mitochondrially encoded tRNA alanine)
- MTUS2 (microtubule associated scaffold protein 2)
- MYRF (myelin regulatory factor)
- N4BP2 (NEDD4 binding protein 2)
- NHERF4 (NHERF family PDZ scaffold protein 4)
- NOL7 (nucleolar protein 7)
- NOP2 (NOP2 nucleolar protein)
- NR2F2 (nuclear receptor subfamily 2 group F member 2)
- PAK4 (p21 (RAC1) activated kinase 4)
- PAX7 (paired box 7)
- PITX2 (paired like homeodomain 2)
- PLPPR1 (phospholipid phosphatase related 1)
- POU5F1 (POU class 5 homeobox 1)
- PPARA (peroxisome proliferator activated receptor alpha)
- PPM1G (protein phosphatase, Mg2+/Mn2+ dependent 1G)
- PRDM1 (PR/SET domain 1)
- PRDM16 (PR/SET domain 16)
- PRKCD (protein kinase C delta)
- PTBP2 (polypyrimidine tract binding protein 2)
- RAB11FIP3 (RAB11 family interacting protein 3)
- RAB11FIP4 (RAB11 family interacting protein 4)
- RAB24 (RAB24, member RAS oncogene family)
- RBM24 (RNA binding motif protein 24)
- RBP4 (retinol binding protein 4)
- RELT (RELT TNF receptor)
- RREB1 (ras responsive element binding protein 1)
- RSF1 (remodeling and spacing factor 1)
- RTP3 (receptor transporter protein 3)
- SEC24C (SEC24 homolog C, COPII component)
- SELENOM (selenoprotein M)
- SEPTIN1 (septin 1)
- SHFL (shiftless antiviral inhibitor of ribosomal frameshifting)
- SIRT2 (sirtuin 2)
- SKIC2 (SKI2 subunit of superkiller complex)
- SLC25A25 (solute carrier family 25 member 25)
- SLC25A34 (solute carrier family 25 member 34)
- SLC39A5 (solute carrier family 39 member 5)
- SMYD5 (SMYD family member 5)
- SNORA37 (small nucleolar RNA, H/ACA box 37)
- SOCS2 (suppressor of cytokine signaling 2)
- SP9 (Sp9 transcription factor)
- SPEG (striated muscle enriched protein kinase)
- STK11 (serine/threonine kinase 11)
- STK32B (serine/threonine kinase 32B)
- SYNGR4 (synaptogyrin 4)
- SYT14 (synaptotagmin 14)
- TAOK2 (TAO kinase 2)
- TBC1D22A (TBC1 domain family member 22A)
- TGM2 (transglutaminase 2)
- TIMMDC1 (translocase of inner mitochondrial membrane domain containing 1)
- TPM2 (tropomyosin 2)
- TTLL9 (tubulin tyrosine ligase like 9)
- TUBB4B (tubulin beta 4B class IVb)
- TXNRD2 (thioredoxin reductase 2)
- USP37 (ubiquitin specific peptidase 37)
- VARS1 (valyl-tRNA synthetase 1)
- VTA1 (vesicle trafficking 1)
- WDR7 (WD repeat domain 7)
- WRAP53 (WD repeat containing antisense to TP53)
- XKR7 (XK related 7)
- YPEL3 (yippee like 3)
- ZBTB40 (zinc finger and BTB domain containing 40)
